Organism: Homo sapiens
Source: Orphanet rare diseases and associated genes

Associated genes (1):
- BLTP1 (bridge-like lipid transfer protein family member 1): disease-causing germline mutation(s) (loss of function), PMID:29290337

Disease: KIAA1109-related early lethal congenital brain malformations-arthrogryposis syndrome
A rare multiple congenital anomalies/dysmorphic syndrome characterized by severe brain malformations associated with cerebral parenchymal underdevelopment, arthrogryposis and club feet due to mutations in KIAA1109 gene. Majority of the cases are early lethal. Milder cases may present with severe global developmental delay, intellectual disability, microcephaly, hydrocephaly, heart defects, renal problems, severe muscle hypotonia causing incapacity to stand without a support,epilepsy, syndactlyly and variable dysmorphic facial features (including hypotelorism, hypertelorism, small eyes, low-set and posteriorly rotated ears, short nose, flattened nasal bridge, anteverted nares, retrognathia).
Identifier: ORPHA:610569
Parent terms: is a Other syndrome with a central nervous system malformation as a major feature; is a Multiple congenital anomalies/dysmorphic syndrome-intellectual disability; is a Arthrogryposis multiplex congenita; is a Genetic syndrome with a central nervous system malformation as a major feature; is a Genetic multiple congenital anomalies/dysmorphic syndrome-intellectual disability
